Organism: Mus musculus
Source: Alliance of Genome Resources disease annotations
Evidence codes: TAS traceable author statement

Associated genes (2):
- Col18a1 (collagen, type XVIII, alpha 1): implicated, TAS (Col18a1<tm1Hms>) PMID:12766032
- Gpnmb (glycoprotein (transmembrane) nmb): implicated, TAS (Gpnmb<R150X>) PMID:10192392; TAS (Gpnmb<R150X>) PMID:16827931

Disease: pigment dispersion syndrome
An eye disease characterized by slit-like depigmented areas of the iris with up to 50% of patients going on to develop glaucoma.
Identifier: DOID:0060680
Synonyms: glaucoma-related pigment dispersion syndrome; GPDS1; PDS; pigment-dispersion type glaucoma
Parent terms: is a open-angle glaucoma; is a syndrome
